Organism: Gallus gallus
Source: miEAA, GO Annotations indirect mature

microRNAs (1):
- gga-miR-103-3p

microRNA set: G1/S transition of mitotic cell cycle (GO:0000082)
